Set: PHO85
Organism: Saccharomyces cerevisiae
Source: YeastEnrichr library PPI Hubs BioGRID 2018
Set type: interaction partners of the named gene

Genes (463):
YKU80, PGA2, PEP7, GAL10, BBC1, LIA1, RIM4, NCL1, RDS2, CAP2, CSE2, GPH1, YHB1, TUM1, NOP53, MLC2, DMA1, PCL7, BNA3, SHS1, DEG1, NTC20, NBA1, MET2, BNI5,
NAB3, RPN10, IPI3, PRE9, POM34, AIM21, PCL6, RIM101, CMS1, RGM1, PST2, SSE1, YAT2, YNG2, CAF16, SLZ1, SAP185, YFR035C, QNS1, RHO3, VAC7, SVF1, YPR137C-A, PYC1, NAP1,
HOMER3, PIB2, HMG2, TRM8, HIS4, YLR410W-A, GTT3, YGR026W, ACO2, ROM2, ARE2, SPC42, ATG3, PDR1, YGR130C, ARF2, MNR2, RIM15, NAB6, LAP2, YNR064C, YER034W, SML1, FRS2, CAR2,
SHE3, GAL83, NTF2, CSM3, UTP7, SLY1, MFT1, SDS23, LEU4, PCL8, CLN1, BDF2, EAF6, SLD5, YGR038C-A, SIC1, CWC25, GCN5, YPR158W-A, PAM1, RPS26B, JJJ3, CDC19, YAP3, CNS1,
CAJ1, SEC24, ATG21, RPG1, TRM1, URA7, IGD1, YPR147C, RAI1, YLR460C, NVJ2, SIS1, SHP1, DOT5, DIG1, HDA1, DAL82, YDR170W-A, ARB1, YMR046C, PHO4, MVP1, RPT5, FZF1, JJJ1,
SSA2, CLB6, POG1, PEX14, INH1, SYG1, BDH1, SUB1, UMP1, RAX1, RIB2, TDA3, REX2, PUF2, UME1, DSS4, YGL039W, NYV1, APC9, GYP5, PBY1, EFM3, HUG1, CLC1, APA1,
GSY2, SWI5, PML1, UBP7, MAL12, YPT7, KCC4, MNN9, ADE5, RSP5, YDR034C-C, REG1, GLG2, GTS1, CBS, DRS1, SHC1, ERG20, YDL186W, YKR018C, FOX2, PHO91, ADK1, HEK2, YRR1,
EDC3, GYL1, PHO81, TMA19, GSP1, ACE2, ATG18, YIG1, LHP1, ARL1, RDR1, GLO3, MRP51, UTP22, MSP1, DDR48, HOI1, YJL218W, CDC11, RNR4, RSA4, IVY1, AGX1, RNH202, MAM3,
KXD1, RPN2, GSY1, HOS4, ABZ1, RPL40B, LYS21, CST26, YNL165W, PAN3, TOS4, RKM4, DBP9, FRD1, HAS1, GPP1, MET12, NUP53, YLR030W, DIS3, GSF2, SER1, PCL9, ARN1, BCP1,
GRX2, BUD3, TEF2, CMK2, GCN4, SRP1, MIL1, RPS28B, TFC7, YLR125W, YJR154W, AVT1, PXL1, FPK1, SSD1, YPL257W-A, AQY3, SET4, SAT4, VPS1, TGL3, SOR1, EMA19, DSK2, YGL185C,
SDS3, APD1, MGA1, YPR089W, SPE4, RAD51, CEM1, CTA1, GND1, TRP4, PCL10, VHS3, HIS6, PEX11, KSP1, PCL5, DIA1, REC104, PAP1, TPK2, RPN11, RIO2, NBP35, PHO80, MRX16,
SCT1, UBA4, FAR10, RAM2, PRR1, PGM1, YKR041W, ATG1, ISR1, RGI1, PRE10, GLN1, SSN8, YHR112C, DIM1, COP1, VTC1, YMR155W, CMD1, YPT6, SCH9, KGD4, SEM1, RBH1, BNA5,
CTF4, YBR287W, ENO2, FRS1, BAT2, RGI2, LEU2, SER33, ATG8, HRP1, RGA2, PPZ1, SPI1, HOC1, PRX1, PUF4, EDE1, PCL2, FAR8, SPO13, SKT5, FEX2, GLO1, YJL070C, QRI1,
ALO1, RVS167, UBP6, ATG19, ACL4, CLN3, YIF1, YML119W, FUR1, COQ8, YML045W-A, GSM1, YMR262W, CRZ1, EFM5, MAL32, PHO85, ZRG8, YPT11, CDC27, SSB2, RIM20, COG7, MBF1, GAD1,
RCI37, SGN1, RPL43B, URK1, MMR1, FAB1, PEX10, HSL7, MRX1, PDC5, ALY2, YGR027W-A, NOP12, GSH2, MCM2, SBP1, FMP40, MTG2, BUD4, AST2, IDS2, PFK2, THP1, CYC3, OPI1,
NPA3, CNM67, CLB2, VIP1, PRC1, WHI5, HYR1, AVT6, RSA1, SOD1, ARO9, GDA1, JAC1, RPL29, KDX1, AME1, MAG2, PGD1, GOLGA2, VTS1, LOA1, PSY2, SOR2, COX19, PTC1,
LSB3, DYS1, YIP5, EAR1, NPL3, APJ1, ERR2, SIP2, UBP15, AMD1, PCL1, MCM5, ARC1, PRE2, YOL103W-A, BCY1, NOB1, MCR1, TAF10, VPS29, PEX1, AIM39, STB3, PRS1, GLC8,
ACK1, ARP8, UGP1, PFA3, RCK1, ZBED1, SLX8, PTC2, GLT1, URA8, PDS1, CLG1, ALY1, IMA3, CDC26, PAR32, AAT2, IDI1, MPC54, UBP10, ROG3, ATH1, MIG2, HIF1, DAP2,
YGR111W, ASH1, JNM1, RGD3, YNL054W-A, TCA17, MCM4, EAF7, SFB3, THI4, PAH1, CCL1, SLM5
